# Microvessels

Organism: Homo sapiens
Source: miEAA, miRWalk Organs mature

microRNAs (3):
- hsa-miR-135b-5p
- hsa-miR-223-3p
- hsa-miR-29b-3p
